regulation of axon extension (GO:0030516)
Danio rerio, FishEnrichr library GO Biological Process GeneRIF Predicted zscore

Set type: genes predicted for the term from their co-expression with genes already linked to it

Genes (75):
- apc (APC regulator of WNT signaling pathway)
- appb (amyloid beta precursor protein b)
- asic1a (acid sensing ion channel subunit 1a)
- asic4a (acid sensing ion channel subunit family member 4a)
- atp6v1b2b (ATPase H+ transporting V1 subunit B2b)
- cad (carbamoyl-phosphate synthetase 2, aspartate transcarbamylase, and dihydroorotase)
- ccdc136b (coiled-coil domain containing 136b)
- cdh2 (cadherin 2, type 1, N-cadherin (neuronal))
- cers2b (ceramide synthase 2b)
- clcn2b (chloride voltage-gated channel 2b)
- cldn5a (claudin 5a)
- clstn1 (calsyntenin 1)
- cntn1b (contactin 1b)
- col18a1a (collagen type XVIII alpha 1 chain a)
- cplx2a (complexin 2a)
- ctnnb1 (catenin beta 1)
- dag1 (dystroglycan 1)
- dmxl2 (Dmx like 2)
- draxina (dorsal inhibitory axon guidance protein a)
- epha4a (eph receptor A4a)
- ephb4a (eph receptor B4a)
- erbb2 (erb-b2 receptor tyrosine kinase 2)
- erbb3b (erb-b2 receptor tyrosine kinase 3b)
- fat1a (FAT atypical cadherin 1a)
- fbn3 (fibrillin 3)
- fgfr2 (fibroblast growth factor receptor 2)
- fras1 (Fraser extracellular matrix complex subunit 1)
- frem1b (Fras1 related extracellular matrix 1b)
- gabrb2a (gamma-aminobutyric acid type A receptor subunit beta2a)
- gli1 (GLI family zinc finger 1)
- gli2b (GLI family zinc finger 2b)
- greb1 (growth regulating estrogen receptor binding 1)
- grhl1 (grainyhead like transcription factor 1)
- gsk3ba (glycogen synthase kinase 3 beta, genome duplicate a)
- hmcn2 (hemicentin 2)
- hoxb1a (homeobox B1a)
- igf2bp1 (insulin like growth factor 2 mRNA binding protein 1)
- kat6a (lysine acetyltransferase 6A)
- kdm6ba (lysine demethylase 6Ba)
- kidins220b (kinase D interacting substrate 220b)
- lamb1a (laminin subunit beta 1a)
- ldb2a (LIM domain binding 2a)
- lgr4 (leucine rich repeat containing G protein-coupled receptor 4)
- lrp5 (low density lipoprotein receptor-related protein 5)
- macf1a (microtubule actin crosslinking factor 1a)
- mapk8ip3 (mitogen-activated protein kinase 8 interacting protein 3)
- mef2d (myocyte enhancer factor 2d)
- mmp15b (matrix metallopeptidase 15b)
- ndrg4 (NDRG family member 4)
- nos1 (nitric oxide synthase 1 (neuronal))
- nsfa (N-ethylmaleimide-sensitive factor a)
- prpf8 (pre-mRNA processing factor 8)
- ptch1 (patched 1)
- quob (quattro b)
- robo1 (roundabout, axon guidance receptor, homolog 1 (Drosophila))
- s100b (S100 calcium binding protein, beta (neural))
- scn8aa (sodium channel, voltage gated, type VIII, alpha subunit a)
- slc17a7a (solute carrier family 17 member 7a)
- snap25a (synaptosome associated protein 25a)
- sox9a (SRY-box transcription factor 9a)
- sox9b (SRY-box transcription factor 9b)
- sptan1 (spectrin alpha, non-erythrocytic 1)
- tbx16l (T-box transcription factor 16, like)
- tcf7l2 (transcription factor 7 like 2)
- tfap2c (transcription factor AP-2 gamma (activating enhancer binding protein 2 gamma))
- top2b (DNA topoisomerase II beta)
- unc5b (unc-5 netrin receptor B)
- vclb (vinculin b)
- wnt3a (wingless-type MMTV integration site family, member 3A)
- wnt5b (wingless-type MMTV integration site family, member 5b)
- wwtr1 (WW domain containing transcription regulator 1)
- zbtb16a (zinc finger and BTB domain containing 16a)
- zbtb4 (zinc finger and BTB domain containing 4)
- zdhhc16a (zDHHC palmitoyltransferase 16a)
- zic3 (zic family member 3 heterotaxy 1 (odd-paired homolog, Drosophila))
